microRNA set: collagen type IV trimer (GO:0005587)
Species: Homo sapiens
Database: miEAA, GO Annotations indirect mature

microRNAs (80):
hsa-miR-100-5p, hsa-miR-10a-5p, hsa-miR-124-3p, hsa-miR-1257, hsa-miR-125a-5p, hsa-miR-1305, hsa-miR-130b-5p, hsa-miR-140-3p, hsa-miR-147b-3p, hsa-miR-150-5p, hsa-miR-155-5p, hsa-miR-16-5p, hsa-miR-18a-3p, hsa-miR-193b-3p, hsa-miR-197-3p, hsa-miR-21-5p, hsa-miR-210-3p, hsa-miR-216b-5p, hsa-miR-218-5p, hsa-miR-26b-5p, hsa-miR-29a-3p, hsa-miR-29b-3p, hsa-miR-29c-3p, hsa-miR-302b-5p, hsa-miR-302d-5p,
hsa-miR-3185, hsa-miR-335-3p, hsa-miR-421, hsa-miR-4272, hsa-miR-4302, hsa-miR-4318, hsa-miR-4504, hsa-miR-4659a-3p, hsa-miR-4659b-3p, hsa-miR-4693-5p, hsa-miR-4709-5p, hsa-miR-4716-5p, hsa-miR-4753-3p, hsa-miR-4778-3p, hsa-miR-495-3p, hsa-miR-498-5p, hsa-miR-505-3p, hsa-miR-542-3p, hsa-miR-548aa, hsa-miR-548ac, hsa-miR-548ae-3p, hsa-miR-548ah-3p, hsa-miR-548aj-3p, hsa-miR-548am-3p, hsa-miR-548ap-3p,
hsa-miR-548aq-3p, hsa-miR-548bb-3p, hsa-miR-548c-3p, hsa-miR-548d-3p, hsa-miR-548h-3p, hsa-miR-548j-3p, hsa-miR-548t-3p, hsa-miR-548x-3p, hsa-miR-548z, hsa-miR-562, hsa-miR-5682, hsa-miR-5688, hsa-miR-615-3p, hsa-miR-637, hsa-miR-6808-3p, hsa-miR-6817-3p, hsa-miR-6871-3p, hsa-miR-6873-3p, hsa-miR-6875-3p, hsa-miR-7-1-3p, hsa-miR-7-2-3p, hsa-miR-7110-3p, hsa-miR-7159-5p, hsa-miR-758-3p, hsa-miR-767-5p,
hsa-miR-769-3p, hsa-miR-8070, hsa-miR-892a, hsa-miR-92a-3p, hsa-miR-99a-5p
